Organism: Homo sapiens
Source: Alliance of Genome Resources disease annotations
Evidence codes: IAGP association of genotype and phenotype; IEA electronic annotation

Associated genes (4):
- ALPG (alkaline phosphatase, germ cell): implicated via orthology, IEA based on PHO8 (Sce)
- ALPI (alkaline phosphatase, intestinal): implicated via orthology, IEA based on PHO8 (Sce)
- ALPL (alkaline phosphatase, biomineralization associated): implicated, IAGP | implicated via orthology, IEA based on Alpl (Mmu), PHO8 (Sce)
- ALPP (alkaline phosphatase, placental): implicated via orthology, IEA based on PHO8 (Sce)

Disease: infantile hypophosphatasia
A hypophosphatasia that has material basis in homozygous or compound heterozygosity mutation in the gene encoding tissue-nonspecific alkaline phosphatase (ALPL) on chromosome 1p36.
Identifier: DOID:0110914
Synonyms: HOPS; HPPI; phosphoethanolaminuria
Parent terms: is a hypophosphatasia
